FOXP2 PFSK1 HG19
Homo sapiens, ChEA3, ENCODE ChIP-seq library

Content: genes bound by the factor in one ENCODE ChIP-seq experiment

Putative targets (152):
ABHD17A, ABT1, ADH5, AKR7A2, AMZ2, AP2M1, ARIH1, ATG2A, BACH2, BAIAP3, BCAM, BMS1P4, CATSPER2P1, CDK13, CDK4, CENPC, CHIC2, CORO1C, CRACR2A, CREBL2, CSNK1A1, DDX20, DGCR6L, DHX40, EGLN2,
EHBP1L1, EIF4B, ELK3, ELOVL6, EPN1, ESYT1, ETV1, EXOSC5, FAM114A1, FIBP, FRAT1, FSCN1, GALE, GARRE1, GET4, GMCL1, GMFG, GPX1, GRK4, HARBI1, HIBADH, HIRIP3, HMGA2, HMGB2, HNRNPAB,
HNRNPM, HSF1, HSP90AA1, IL17RA, INO80E, IRF2BPL, JUNB, JUND, KIAA1143, KIF15, KIZ, KRT8, LAP3, LETM1, LINC00921, LITATS1, LSM4, LYSMD3, MAFK, MARCHF8, MEPCE, MIR3124, MIR3175, MNS1, MTMR14,
NKAPP1, NOP2, NRBF2, OGA, OPA1, ORAI1, OSBPL8, PACS2, PCMTD1, PDIA3, PDLIM5, PER1, PI4KA, PIGG, PIH1D1, PNPLA7, PPP1CC, PRICKLE2, PSMD9, PUF60, RABL2B, RAI14, RANBP2, RIF1, RLIM,
RNF216, RPL27, RPL7L1, SAP30, SEC22A, SEMA3E, SEPTIN7P2, SHCBP1, SINHCAF, SLC25A40, SLC38A2, SLC43A1, SLC66A1, SLC7A5P2, SPOP, SREBF2, STIM2, STX10, STX16, STX16-NPEPL1, SUGT1, TAB1, TBC1D15, TCEA1, THSD1P1,
TM4SF1, TMEM135, TMEM14C, TNFAIP1, TPCN1, TPP2, TRIP4, TRMT61A, TSC22D4, TSFM, TSKU, TSPAN17, UBA6-DT, UBALD1, UBE2B, UBE3C, VSIG10, WASF2, WDR48, WDR70, WWTR1-AS1, ZBTB4, ZC3H12A, ZNF233, ZNF441,
ZNHIT3, ZZEF1
